Organism: Caenorhabditis elegans
Source: WormEnrichr library Anatomic Associations WormBase 2018
Set type: genes associated with an anatomical structure

Genes (29):
- wrt-3 (Warthog protein 3)
- inx-11 (Innexin;Innexin-11)
- phat-6 (PHAryngeal gland Toxin-related)
- nlr-1 (Neurexin like receptor 1)
- F15D4.5 (CCHC-type domain-containing protein)
- sptf-3 (Specificity protein transcription factor 3)
- pqn-8 (Prion-like-(Q/N-rich) domain-bearing protein 8)
- chs-2 (Chitin synthase chs-2;chitin synthase)
- ztf-11 (Zinc finger protein ztf-11)
- phat-3 (ShKT domain-containing protein)
- inx-9 (Innexin)
- rig-5 (Ig-like domain-containing protein)
- F59B2.12 (uncharacterized protein)
- scl-3 (SCP domain-containing protein)
- inx-18 (Innexin)
- Y76B12C.3 (Selenoprotein F;Selenoprotein F/M domain-containing protein)
- phat-5 (ShKT domain-containing protein)
- lys-8 (LYSozyme)
- T05B4.13 (ShKT domain-containing protein)
- nas-12 (Zinc metalloproteinase nas-12)
- srlf-30 (SXP/RAL-2 family protein Ani s 5-like cation-binding domain-containing protein)
- kel-1 (BTB domain-containing protein)
- B0280.7 (uncharacterized protein)
- phat-2 (ShKT domain-containing protein)
- phat-1 (ShKT domain-containing protein)
- unc-7 (Innexin;Innexin unc-7)
- inx-7 (Innexin;Innexin-7)
- phat-4 (ShKT domain-containing protein)
- rsef-1 (Ras and EF-hand domain-containing protein homolog)

Gene set: g1(WBbt:0003712)
